forskolin TTD 00008105
Homo sapiens, Enrichr library DSigDB

Set type: genes related to a drug: targets, kinase assay hits, perturbation signatures and literature links
Resource: http://tanlab.ucdenver.edu/DSigDB/DSigDBv1.0/

Genes (19):
- ADCY2 (adenylate cyclase 2)
- AHR (aryl hydrocarbon receptor)
- AR (androgen receptor)
- CYP19A1 (cytochrome P450 family 19 subfamily A member 1)
- DRD3 (dopamine receptor D3)
- GLP1R (glucagon like peptide 1 receptor)
- HDAC7 (histone deacetylase 7)
- KCNQ1 (potassium voltage-gated channel subfamily Q member 1)
- MRGPRX1 (MAS related GPR family member X1)
- NR0B1 (nuclear receptor subfamily 0 group B member 1)
- NR1I2 (nuclear receptor subfamily 1 group I member 2)
- PRNP (prion protein (Kanno blood group))
- RXFP1 (relaxin family peptide receptor 1)
- RXFP2 (relaxin family peptide receptor 2)
- SLC5A7 (solute carrier family 5 member 7)
- SMARCA2 (SWI/SNF related BAF chromatin remodeling complex subunit ATPase 2)
- TNNC1 (troponin C1, slow skeletal and cardiac type)
- TNNI3 (troponin I3, cardiac type)
- TNNT2 (troponin T2, cardiac type)
